Organism: Homo sapiens
Source: Gene Ontology annotations
Aspect: biological process
Evidence codes: IDA direct assay

Genes annotated directly (1):
- CERS1 (ceramide synthase 1): involved in, IDA PMID:19800881

GO term: cellular response to dithiothreitol
Any process that results in a change in state or activity of a cell (in terms of movement, secretion, enzyme production, gene expression, etc.) as a result of a dithiothreitol stimulus.
Identifier: GO:0072721
Synonyms: cellular response to 1,4-dithiothreitol; cellular response to DTT
Parent terms: is a response to dithiothreitol; is a cellular response to oxygen-containing compound
